Organism: Drosophila melanogaster
Source: Alliance of Genome Resources curated wild-type expression

Genes expressed here (10):
- E(spl)m8-HLH (Enhancer of split m8, helix-loop-helix): (embryonic stage 9, in situ reporter) PMID:7590238
- ac (achaete): (embryonic stage 9, RNA in situ) PMID:11071757
- dan (distal antenna): (embryonic stage 10, immunohistochemistry) PMID:15162514; (embryonic stage 9, immunohistochemistry) PMID:15162514; 2 more
- ind (intermediate neuroblasts defective): (embryonic stage 8, northern) PMID:9832510
- hb (hunchback): (embryonic stage 9, protein expression) PMID:11025227; (embryonic stage 9, in situ reporter) PMID:22033538; 3 more
- scrt (scratch): (dorsal closure stage, RNA in situ) PMID:7557390; (embryonic stage 16, RNA in situ) PMID:7557390; 9 more
- ase (asense): (embryonic stage, immunohistochemistry) PMID:8565817; (embryonic stage, RNA in situ) PMID:8565817
- dpn (deadpan): (embryonic stage 10, RNA in situ) PMID:11071757; (embryonic stage 9, RNA in situ) PMID:8582269; 1 more
- stg (string): (embryonic stage 9, in situ reporter) PMID:10101114
- nerfin-1 (nervous fingers 1): (embryonic stage 9, in situ reporter) PMID:19056518; (embryonic stage 9, RNA in situ) PMID:11025227; 2 more

Further genes annotated to more specific terms (59):
- en (engrailed)
- HGTX (HGTX)
- vg (vestigial)
- B-H2 (BarH2)
- ham (hamlet)
- lbe (ladybird early)
- acj6 (abnormal chemosensory jump 6)
- vnd (ventral nervous system defective)
- Dr (Drop)
- NetB (Netrin-B)
- nub (nubbin)
- run (runt)
- ems (empty spiracles)
- pon (partner of numb)
- odd (odd skipped)
- sd (scalloped)
- mam (mastermind)
- cas (castor)
- B-H1 (BarH1)
- svp (seven up)
- zfh2 (Zn finger homeodomain 2)
- Antp (Antennapedia)
- Kr (Kruppel)
- unpg (unplugged)
- D (Dichaete)
- fkh (fork head)
- hth (homothorax)
- gsb-n (gooseberry-neuro)
- gcm (glial cells missing)
- jumu (jumeau)
- Oli (Olig family)
- ex (expanded)
- Ubx (Ultrabithorax)
- exex (extra-extra)
- NetA (Netrin-A)
- toy (twin of eyeless)
- mid (midline)
- mirr (mirror)
- ftz (fushi tarazu)
- Abd-B (Abdominal B)
- Dbx (Dbx)
- exd (extradenticle)
- hkb (huckebein)
- klu (klumpfuss)
- eve (even skipped)
- grh (grainy head)
- abd-A (abdominal A)
- gsb (gooseberry)
- Hsp23 (Heat shock protein 23)
- kn (knot)
- eya (eyes absent)
- wg (wingless)
- pros (prospero)
- Hey (Hairy/E(spl)-related with YRPW motif)
- pins (partner of inscuteable)
- tup (tailup)
- ey (eyeless)
- unc-4 (unc-4)
- Lim3 (Lim3)

Structure: stage 1 neuroblast
The first neuroblast subpopulation delaminating from the ventral neurectoderm towards the end of the second mesodermal cell division, shortly after gastrulation (Hartenstein and Campos-Ortega, 1984). These neuroblasts are generally arranged in two fairly regular longitudinal rows (the medial and lateral longitudinal rows), with a few cells scattered in an intermediate row. Doe (1992) defines the end of S1 as being early embryonic stage 9 following the development of NB3-2.
Identifier: FBbt:00001370
Parent terms: is a neuroblast
Child terms with annotated genes: neuroblast NB1-1 (15); neuroblast NB2-5 (10); neuroblast NB3-5 (13); neuroblast NB5-2 (16); neuroblast NB5-6 (22); neuroblast NB7-1 (16); neuroblast NB7-4 (13); neuroblast MP2 (17); neuroblast NB3-2 (15); neuroblast NB5-3 (18)
